Organism: Homo sapiens
Source: Harmonizome dataset GeneSigDB Published Gene Signatures
Set type: PubMedID
Association: gene-PubMedID associations by PubMedID of publication reporting gene signature
Measurement: association by data aggregation

Genes (9):
DKK1, MDM2, TP53, WT1, HNF1B, PGR, CDKN2A, VIM, TFF3

Gene set: 21131918-Table1
Study: PMID:21131918
Link: http://genesigdb.org/genesigdb/signaturedetail.jsp?signatureId=21131918-Table1
